# nitric-oxide synthase complex

Organism: Drosophila melanogaster
Source: Gene Ontology annotations
Aspect: cellular component
Evidence codes: ISS sequence or structural similarity

A protein complex which is capable of nitric-oxide synthase activity.

Genes annotated directly (1):
- Marc (Mitochondrial amidoxime reducing component): part of, ISS

Identifier: GO:1903958
Parent terms: is a oxidoreductase complex
